Organism: Xenopus laevis
Source: Alliance of Genome Resources disease annotations
Evidence codes: IEA electronic annotation

Associated genes (2):
- hexb.L (hexosaminidase B (beta polypeptide) L homeolog): implicated via orthology, IEA based on HEXB (Hsa)
- hexb.S (hexosaminidase B (beta polypeptide) S homeolog): implicated via orthology, IEA based on HEXB (Hsa)

Disease: Sandhoff disease
A GM2 gangliosidosis that is characterized by an accumulation of GM2 gangliosides, particularly in neurons, and that has material basis in mutation in the beta subunit of hexosaminidase (HEXB) on chromosome 5q13.
Identifier: DOID:3323
Synonyms: adult Sandhoff disease; beta-hexosaminidase-beta-subunit deficiencies; beta Hexosaminidase beta Subunit Deficiency; gangliosidosis G(M2), type II; Gangliosidosis, GM2, type II (Sandhoff or variant 0); GM2 Gangliosidosis, Type 2
Parent terms: is a GM2 gangliosidosis
